Signature: Leukemia_Hoffman06_30genes
Species: Homo sapiens
Database: GeneSigDB
Description: Table 2: Top 30 probe sets identified by RMA/RF that are required for accurate classification. * Probe sets/genes identified as the top 5 subgroup-discriminators in both analyses  RMA/RF and Ross et al. (parallel format).
? Probe sets that are represented on the HG-U133B array.
Tissue: Leukemia
Study organism: Human
Platform: affy_U133A
Source paper: PMID 17002788, Table21

Genes (22):
ABL1, CD3D, CPEB2, CTDSPL, DOCK11, DSC3, ECM1, HUWE1, IGF2BP2, KCNN1, LAMP5, MBNL1, MED12, MEIS1, NONO, PBX1, PHB1, PON2, SPATS2L, TFEB, TRAT1, WNT16
